Organism: Danio rerio
Source: ZFIN single-gene phenotypes, by affected structure or process
Aspect: biological process

Genes whose perturbation gives this phenotype (6):
- dot1l (DOT1 like histone lysine methyltransferase): (decreased process quality) WT + MO1-dot1l + MO4-tp53 ZDB-PUB-101201-12; (decreased process quality) WT + MO2-dot1l + MO4-tp53 ZDB-PUB-101201-12
- mllt10 (MLLT10 histone lysine methyltransferase DOT1L cofactor): (decreased process quality) WT + MO1-mllt10 + MO4-tp53 ZDB-PUB-101201-12; (decreased process quality) WT + MO2-mllt10 + MO4-tp53 ZDB-PUB-101201-12
- pik3c3 (phosphatidylinositol 3-kinase, catalytic subunit type 3): (disrupted) pik3c3<zf2160/zf2160> ZDB-PUB-180708-1; (disrupted) pik3c3<zf2161/zf2161> ZDB-PUB-180708-1
- ptbp1a (polypyrimidine tract binding protein 1a): (disrupted) ptbp1a<p50ada/p50ada> (TU) ZDB-PUB-090217-11; (disrupted) ptbp1a<p50ada/p50ada> (AB) ZDB-PUB-090217-11
- tcf7l2 (transcription factor 7 like 2): (decreased process quality) WT + MO3-tcf7l2 + MO4-tp53 ZDB-PUB-101201-12
- tert (telomerase reverse transcriptase): (disrupted) tert<hu3430/hu3430> (AB) ZDB-PUB-130201-19

Phenotype: intestinal epithelial structure maintenance
A tissue homeostatic process required for the maintenance of the structure of the intestinal epithelium.
Identifier: GO:0060729
Synonyms: epithelial structure maintenance of intestine; maintenance of intestinal epithelium
Parent terms: is a maintenance of gastrointestinal epithelium
